GO term: cell-abiotic substrate adhesion
Species: Candida tropicalis MYA-3404
Database: Gene Ontology annotations
Description: The attachment of a cell to an underlying abiotic (non-living) substrate via adhesion molecules.
Identifier: GO:0036164
Parent terms: is a cell-substrate adhesion
Aspect: biological process
Evidence codes: IEA electronic annotation

Genes annotated directly: acts upstream of or within, IEA (13):
- CTRG_02805 (phosphatidylglycerol phospholipase)
- CYR1 (adenylate cyclase)
- AAH1 (adenine deaminase)
- CTRG_03745 (uncharacterized protein)
- CTRG_02558 (uncharacterized protein)
- BCR1 (transcription factor BCR1)
- NPT1 (nicotinate phosphoribosyltransferase)
- GPD1 (glycerol-3-phosphate dehydrogenase (NAD(+)))
- RAS1 (Ras family GTPase)
- TPK2 (cAMP-dependent protein kinase catalytic subunit)
- CTRG_00168 (putative methyltransferase)
- PDE2 (3',5'-cyclic-nucleotide phosphodiesterase)
- RHR2 (glycerol-1-phosphatase)
